# Acute zonal occult outer retinopathy

Organism: Homo sapiens
Source: Enrichr library Rare Diseases AutoRIF Gene Lists
Set type: genes associated with a disease
Resource: https://amp.pharm.mssm.edu/geneshot/

Genes (10):
RPE, OMD, POLE, VEGFA, KY, ERG, PVR, AMN, NLRP3, SRF
